# Left unilambdoid synostosis

Organism: Homo sapiens
Source: Human Phenotype Ontology gene annotations

Premature synostosis of only the left lambdoid suture.

Genes with this phenotype in their diseases (2):
- DHRS3 (dehydrogenase/reductase 3): craniosynostosis-scoliosis syndrome (OMIM:621499, 1/5)
- KRAS (KRas proto-oncogene, GTPase): Noonan syndrome 3 (OMIM:609942, 1/2)

Identifier: HP:0011321
Parent terms: is a Unilambdoid synostosis
